Organism: Homo sapiens
Source: DisGeNET, all sources
Class: Neoplastic Process

Score 0.1 to 0.3 (1):
- BRCA1 (BRCA1 DNA repair associated)

Score below 0.1, mostly text-mined (6):
- BRCA2 (BRCA2 DNA repair associated)
- ATM (ATM serine/threonine kinase)
- ERBB2 (erb-b2 receptor tyrosine kinase 2)
- PGR (progesterone receptor)
- TP53 (tumor protein p53)
- PALB2 (partner and localizer of BRCA2)

Disease: Unilateral Breast Carcinoma
UMLS: C1710547
